Organism: Rattus norvegicus
Source: Rat Genome Database disease ontology annotations
Evidence codes: ISO sequence orthology

Genes annotated directly (14):
- Adra2b (adrenoceptor alpha 2B): ISO from CTD PMID:20729197
- Alg8 (ALG8, alpha-1,3-glucosyltransferase): ISO from ClinVar PMID:23806237
- Chd7 (chromodomain helicase DNA binding protein 7): ISO from ClinVar
- Cyb5r3 (cytochrome b5 reductase 3): ISO from CTD PMID:16469290
- Hbb-b1 (hemoglobin, beta adult major chain): ISO PMID:1272328; ISO from CTD PMID:15929117; ISO from ClinVar PMID:19429541
- Irf2bpl (interferon regulatory factor 2 binding protein-like): ISO from ClinVar
- Phip (PHIP subunit of CUL4-Ring ligase complex): ISO from ClinVar
- Pura (purine rich element binding protein A): ISO from ClinVar PMID:25439098
- Ryr1 (ryanodine receptor 1): ISO from ClinVar PMID:18414213
- Scn2a (sodium voltage-gated channel alpha subunit 2): ISO from ClinVar PMID:23708187
- Smpd1 (sphingomyelin phosphodiesterase 1): ISO from ClinVar PMID:25741868
- Stxbp1 (syntaxin binding protein 1): ISO from ClinVar PMID:18414213
- Tgfb2 (transforming growth factor, beta 2): ISO from CTD PMID:9217007
- Tnxb (tenascin XB): ISO from ClinVar PMID:25741868

Disease: Cyanosis
A bluish or purplish discoloration of the skin and mucous membranes due to an increase in the amount of deoxygenated hemoglobin in the blood or a structural defect in the hemoglobin molecule.
Identifier: DOID:9000781
Synonyms: Cyanoses
Parent terms: is a Signs and Symptoms
